ICD10:Q11
Homo sapiens, DISEASES (Jensen lab), knowledge channel; confidence from 1 to 5

Genes annotated directly: confidence 5, MedlinePlus (35):
- ALX1 (ALX homeobox 1)
- ATOH7 (atonal bHLH transcription factor 7)
- BMP7 (bone morphogenetic protein 7)
- C12orf57 (chromosome 12 open reading frame 57)
- CHD7 (chromodomain helicase DNA binding protein 7)
- COL4A1 (collagen type IV alpha 1 chain)
- COX7B (cytochrome c oxidase subunit 7B)
- CRYAA (crystallin alpha A)
- CRYBA4 (crystallin beta A4)
- FNBP4 (formin binding protein 4)
- FOXE3 (forkhead box E3)
- FRAS1 (Fraser extracellular matrix complex subunit 1)
- GJA1 (gap junction protein alpha 1)
- GJA8 (gap junction protein alpha 8)
- GLI2 (GLI family zinc finger 2)
- KMT2D (lysine methyltransferase 2D)
- LRP5 (LDL receptor related protein 5)
- MAF (MAF bZIP transcription factor)
- NDP (norrin cystine knot growth factor NDP)
- NDUFB11 (NADH:ubiquinone oxidoreductase subunit B11)
- NHS (NHS actin remodeling regulator)
- PAX6 (paired box 6)
- PITX3 (paired like homeodomain 3)
- PORCN (porcupine O-acyltransferase)
- PQBP1 (polyglutamine binding protein 1)
- PXDN (peroxidasin)
- RAB3GAP1 (RAB3 GTPase activating protein catalytic subunit 1)
- RERE (arginine-glutamic acid dipeptide repeats)
- RPGRIP1L (RPGRIP1 like)
- SALL1 (spalt like transcription factor 1)
- SALL4 (spalt like transcription factor 4)
- TBC1D32 (TBC1 domain family member 32)
- TFAP2A (transcription factor AP-2 alpha)
- TMX3 (thioredoxin related transmembrane protein 3)
- YAP1 (Yes1 associated transcriptional regulator)

Genes annotated directly: confidence 4, UniProtKB-KW (4):
- CAPN15 (calpain 15)
- FZD5 (frizzled class receptor 5)
- NUP188 (nucleoporin 188)
- SNX3 (sorting nexin 3)

Genes annotated directly: confidence 5, MedlinePlus | confidence 4, UniProtKB-KW (27):
- TENM3 (teneurin transmembrane protein 3)
- RARB (retinoic acid receptor beta)
- MAB21L2 (mab-21 like 2)
- BMP4 (bone morphogenetic protein 4)
- SMCHD1 (structural maintenance of chromosomes flexible hinge domain containing 1)
- MITF (melanocyte inducing transcription factor)
- SIX6 (SIX homeobox 6)
- ALDH1A3 (aldehyde dehydrogenase 1 family member A3)
- MFRP (membrane frizzled-related protein)
- HCCS (holocytochrome c synthase)
- SHH (sonic hedgehog signaling molecule)
- HMGB3 (high mobility group box 3)
- STRA6 (signaling receptor and transporter of retinol STRA6)
- SMOC1 (SPARC related modular calcium binding 1)
- SOX2 (SRY-box transcription factor 2)
- VSX2 (visual system homeobox 2)
- GDF6 (growth differentiation factor 6)
- RAX (retina and anterior neural fold homeobox)
- RBP4 (retinol binding protein 4)
- ABCB6 (ATP binding cassette subfamily B member 6 (LAN blood group))
- BCOR (BCL6 corepressor)
- OTX2 (orthodenticle homeobox 2)
- VAX1 (ventral anterior homeobox 1)
- HMX1 (H6 family homeobox 1)
- PRSS56 (serine protease 56)
- GDF3 (growth differentiation factor 3)
- NAA10 (N-alpha-acetyltransferase 10, NatA catalytic subunit)
